Organism: Homo sapiens
Source: GenCC gene-disease validity submissions

Genes (1):
- ALMS1 (ALMS1 centrosome and basal body associated protein): definitive (unknown, ClinGen); strong (autosomal recessive, Genomics England PanelApp); strong (autosomal recessive, Labcorp Genetics (formerly Invitae)) PMID:17594715 PMID:21522186; supportive (autosomal recessive, Orphanet) PMID:20301444; 3 more

Disease: Alstrom syndrome
Identifier: MONDO:0008763
